Set: CACNA1G
Species: Homo sapiens
Database: Harmonizome dataset Pathway Commons Protein-Protein Interactions
Description: calcium channel, voltage-dependent, T type, alpha 1G subunit. Voltage-sensitive calcium channels mediate the entry of calcium ions into excitable cells, and are also involved in a variety of calcium-dependent processes, including muscle contraction, hormone or neurotransmitter release, gene expression, cell motility, cell division, and cell death. This gene encodes a T-type, low-voltage activated calcium channel. The T-type channels generate currents that are both transient, owing to fast inactivation, and tiny, owing to small conductance. T-type channels are thought to be involved in pacemaker activity, low-threshold calcium spikes, neuronal oscillations and resonance, and rebound burst firing. Many alternatively spliced transcript variants encoding different isoforms have been described for this gene. [provided by RefSeq, Sep 2011] (NCBI Entrez Gene Database, 8913)
Link: http://www.ncbi.nlm.nih.gov/gene/8913
Set type: interacting protein
Association: protein-protein associations from low-throughput or high-throughput protein-protein interaction data
Measurement: association by data aggregation

Genes (322):
UBTF, SHANK2, WIPF1, ANLN, CKAP4, MAST4, LGALS1, CCM2L, RFX7, DYNC1LI1, ZNF354B, POLR3A, DDX47, BAHCC1, RPS21, HOXB5, AHNAK2, ABCA9, MUC5AC, TBL2, HIRA, FAF2, XYLT1, FOXC2, POLG,
KIF20B, NPC1L1, RUNX1, MED12L, LRP1B, EP400, LBX2, CNTN5, MAGEB10, BRWD1, RRP1B, FLNA, LCN12, SGO2, GEMIN5, TUBB6, TAF2, DNAJB12, CEP55, DENND6B, RPRD2, RUNX2, ABCA1, PREX2, RBFOX2,
TRRAP, CNOT4, SYNE1, H3-3A, ETV3, CHAF1B, SMYD4, NFIL3, GSK3B, AJAP1, DPM1, KALRN, ZNF740, ABCB1, KCNG3, DDX24, FANCM, FZR1, H2AC4, MAP1A, RPP30, MRPL14, NPTX2, AHNAK, UQCRFS1,
DENND3, GNG4, GNB1, ZNF106, PDLIM4, PHF6, TUFM, POP4, GNG11, ALPK3, TRABD2A, SMARCA5, CDC26, GNB3, EPC1, CYBA, BICRA, CYP2U1, EXOSC1, ACACB, CAVIN3, UBQLN4, PLA2G4A, JUN, PTBP1,
CALD1, OBSCN, SNRPF, MIDEAS, DYNLRB1, TUBA4A, CFAP91, SACS, ZBTB40, TMEM131L, HSPB1, SMC6, ARFGAP1, GNB4, ZNF703, SUCLG2, TNPO1, LIMS1, SLC25A10, CBFB, ATP6V1D, FAM117B, ATP5PO, NRDC, NCOR2,
C4A, MUC3A, RPS16, GNG8, IMMT, PHF20, PML, MAP3K7, CENPV, RBFA, TPP1, PRR11, PSMC1, FZD10, MATN4, SUCLG1, HADHB, TEX2, ZC3H18, GNB2, MYO18A, ZNF541, AGPAT1, AP4B1, ATP5F1C,
TRAK1, TPH1, LUZP1, GNG3, MYC, TRPM1, UBA52, MAX, RPS2, PPIP5K2, ST6GALNAC6, PLEKHH1, ETV6, HCFC2, YAF2, NUP98, MRGBP, RAB11FIP5, KIAA0319, CLEC11A, SMTN, ARG1, LOX, FOSL2, KANK2,
ERBIN, ARID5B, USP36, HSD17B4, QPCTL, RALGAPA1, PSMA3, FRMPD4, ZC3H7B, SDF4, ATM, CDK5RAP2, KMT2A, SBNO2, PRRC2A, KLF10, RBM10, ELFN1, OPHN1, ADAMTS20, FERMT3, CPSF2, DACT1, ADNP, GNG5,
IL16, PKM, RBM39, MAP3K1, INSM1, TMPRSS11A, H2BC14, CTR9, NAIP, MRTFA, TRAP1, ACACA, TUBB3, SH3RF1, FRMD6, GFPT1, ZFHX3, HOXA10, KIF12, SEC11C, RPS27L, TNS2, HK1, XKRX, ZBTB18,
CFL1, GNG7, BPTF, PLOD2, CDC42EP1, KARS1, GNGT2, MYO1D, CALCOCO2, CTBP1, MCM4, NAV3, PADI2, TXN, AGK, EHHADH, RPL26L1, WDFY3, DNAH8, TDG, MCTP2, MAGI1, SNRPD2, SHE, FASTKD1,
GPR158, CSMD2, MCF2L2, ARID4B, DIRAS2, PITX2, NPR1, DUSP15, MTRF1, SPATA31H1, USP10, SETX, SDHA, PGD, SNX19, USP48, PPA2, GABRR1, SQOR, TENM2, ZZEF1, CLSTN1, BRD10, MAP3K5, PRKAR1B,
PSMD2, PDHA2, H2AZ1, PRG4, ERP44, MAP7D1, BUB1, DDX51, CEP170, PALD1, PDS5B, MFHAS1, PCBP2, AIFM2, H1-1, IGF2BP2, RAG1, RAD50, LGALS7B, TNFRSF18, FN1, CROCC, TNR, ABRA, GTF3C4,
SAMD9L, IL1B, PPP2R3B, UBA1, ZNF586, SERPINH1, SIPA1L3, MIB1, CNOT11, DHX58, RIMS2, DIP2B, OTUD4, NOMO2, CSF1, ACTC1, CDV3, PFDN2, NCOR1, HNRNPC, ITGAL, RRM1
